L-arginine transmembrane transport
Danio rerio, Gene Ontology annotations

The directed movement of L-arginine across a membrane.

Identifier: GO:1903826
Parent terms: is a L-alpha-amino acid transmembrane transport; is a basic amino acid transmembrane transport
Child terms with annotated genes: L-arginine import across plasma membrane (2)
Aspect: biological process
Evidence codes: IBA biological aspect of ancestor; IEA electronic annotation; ISS sequence or structural similarity

Genes annotated directly (7):
- slc66a1 (solute carrier family 66 member 1): involved in, IBA
- slc7a6 (solute carrier family 7 member 6): involved in, ISS
- slc7a3b (solute carrier family 7 member 3b): involved in, IEA
- slc7a2 (solute carrier family 7 member 2): involved in, ISS
- slc7a3a (solute carrier family 7 member 3a): involved in, IEA
- slc38a9 (solute carrier family 38 member 9): involved in, ISS
- tmem44 (transmembrane protein 44): involved in, IBA

Further genes annotated to more specific terms (1):
- slc7a1a (solute carrier family 7 member 1a)
